Gene set: conjunctival telangiectasia
Species: Homo sapiens
Database: Harmonizome dataset HPO Gene-Disease Associations
Description: The presence of small (ca. 0.5-1.0 mm) dilated blood vessels near the surface of the mucous membranes of the conjunctiva. (Human Phenotype Ontology, HP_0000524)
Link: http://compbio.charite.de/hpoweb/showterm?id=HP:0000524
Set type: phenotype
Association: gene-phenotype associations by mapping disease genes to disease phenotypes
Measurement: association by data aggregation

Genes (11):
- ATM (ATM serine/threonine kinase)
- GNAQ (G protein subunit alpha q)
- GLA (galactosidase alpha)
- MASP1 (MBL associated serine protease 1)
- SMAD4 (SMAD family member 4)
- ENG (endoglin)
- GDF2 (growth differentiation factor 2)
- SETX (senataxin)
- PCNA (proliferating cell nuclear antigen)
- ACVRL1 (activin A receptor like type 1)
- CTSA (cathepsin A)
